Organism: Homo sapiens
Source: ChEA3 tissue library, heart
Content: genes co-expressed with the factor in samples of this tissue

Co-expressed genes (300):
CORO2A, TUBB2B, TMPRSS11E, SP5, SMIM24, GAL, GNG4, CLDN7, ZNF165, CYP26A1, EPHA1, ARHGAP40, NODAL, VRTN, GRM4, RTBDN, EOMES, CAPG, PALM3, OCIAD2, SPINT1, FKBP1B, FGF4, NTS, CHGA,
C1orf94, MIR9-1HG, CDX4, ETV4, PYDC1, AP1M2, KDF1, TBXT, MAGEB17, NUDT15, CD164L2, DPEP3, SYT5, EPHX3, SLC32A1, BARX1, TMEM132D, GDAP1L1, RTP1, LTB, TAGLN3, POU2F3, HMX1, HMGA1, KRTCAP3,
HPDL, EVX1, RASGEF1A, CRYBG2, GLIPR1L1, SLC7A10, NCAN, MMP9, KLRG2, SEMG1, GSC, MIXL1, SUSD3, MSGN1, CLDN3, ZFP42, WNT8A, LIMD2, EPCAM, SFN, PTPRN, C19orf33, RPL39L, CRB3, SEPHS1,
RP11-44N17.1, KCNF1, FOXA3, GAPDHP44, DENND1C, DUSP4, TBX6, CER1, GAPDHP63, LSR, TNS4, GRB7, GAPDHP37, RAB38, EBI3, SHISAL2B, TESMIN, KCNK12, F2RL1, LHX1, DLL3, TGIF1, FBXO2, ABRACL, MIS18A,
DRAXIN, KCNK5, KIF21B, NOTUM, TCF7, FBXL16, ADGRG5, GPR143, PKMYT1, SPATA16, SNCB, NKX1-2, KIF5C, EMX1, INA, BAIAP3, CKMT1B, ZNF581, PRSS8, AF165138.7, SOX15, WNT3A, PIMREG, BCL2L12, UPP1,
VGF, PCDH11X, SERPINB9, KCNQ2, FOXH1, PADI3, FGF19, C19orf84, TRBC2, HLA-G, AADACL3, UNC5A, TTC9, LLNLF-173C4.2, CA2, GRHL3, PSRC1, ST14, CKMT1A, RNASEH2A, GARIN1B, SOX14, LYPD3, TOP1MT, GAPDHP46,
KLK8, TUBB2A, RCE1, CLDN6, SOCS1, KCNH8, LGALS7B, OTX2, MATK, SNRPD1, DLX2, RHOV, STMN4, MAP7, ORAI1, CPNE9, ANO9, GDF3, NECAB2, KREMEN2, GAPDHP29, CFAP95, NUDT10, ZIC3, FOXB1,
GALNT3, CARMIL2, CHRNA9, FBL, CTD-2311M21.2, RAD51, RP11-627K11.1, CYP2S1, PDE6G, DKK4, KLC3, HTR2C, TMPRSS2, STX3, NLRP7, CDC20, FOXJ1, CBLC, UBE2S, RAB17, MROH3P, LMTK3, CENPH, TKT, PKP3,
TUBB3, TFAP2C, LARGE2, RTN4R, CDCA8, ACTG1, L1TD1, SLC6A15, POLR1G, C1QL2, MESP2, PLAU, NUDT1, TRIML2, TMEM92, RPRM, JPT1, F11R, SNAI1, RPS6KA1, GRP, FGF17, FZD10, AUNIP, CNFN,
TP73, LSM2, UTP18, SC22CB-1E7.1, FAM131B, CRABP1, PAK1, FCHO1, SDR16C5, RND2, GABRA5, KLK6, RAB25, OR52A1, CDH1, PLEKHG6, TERT, GUCA1A, EEF1A1, PYY, CDC20P1, UBE2SP2, GAD1, POU3F1, GABRQ,
IL11, NLE1, VSIG10L, MAB21L4, GRIK4, LSM6, GULP1, DBNDD1, EEF1A1P17, SSC4D, GAL3ST1, B3GAT1, ECE2, CENPW, BRSK2, RRP9, HMGA1P1, APOC1, SEMA6A, SNRPF, CDCA4, FAXC, GAP43, VSTM2B, SYT6,
C7orf57, RPS6P12, SNRPB, RPSA, SALL4, RP11-864N7.2, CCT4, NSUN5, CRYGN, P2RX2, RASAL1, TUBA1C, TLX3, MEPE, ELMO3, RPLP0, RESP18, TUBB8B, CRYGD, RUMY4, RAX, FOXI3, CNTNAP2, CDX2, ESPN

Transcription factor: ZIC2 (Zic family zinc finger 2)
